# regulatory T cell differentiation

Organism: Rattus norvegicus
Source: Gene Ontology annotations
Aspect: biological process
Evidence codes: IEA electronic annotation; ISO sequence orthology

The process in which a relatively unspecialized T cell acquires specialized features of a regulatory T cell. Regulatory T cells control or suppress immune responses through a variety of mechanisms and subsets include the CD4+CD25+ cell type as well as certain CD8+ cell types.

Genes annotated directly (4):
- Tgfb1 (transforming growth factor, beta 1): acts upstream of or within, ISO | involved in, IEA; ISO
- Usp44 (ubiquitin specific peptidase 44): involved in, IEA; ISO
- Yy1 (YY1 transcription factor): acts upstream of or within, ISO
- Zbtb46 (zinc finger and BTB domain containing 46): involved in, IEA; ISO

Genes annotated directly: involved in, ISO (4):
- Cd28 (Cd28 molecule)
- Foxp3 (forkhead box P3)
- Prdm16 (PR/SET domain 16)
- Rorc (RAR-related orphan receptor C)

Further genes annotated to more specific terms (4):
- Pla2g2d (phospholipase A2, group IID)
- Tox (thymocyte selection-associated high mobility group box)
- Ncor1 (nuclear receptor co-repressor 1)
- Fut7 (fucosyltransferase 7)

Identifier: GO:0045066
Synonyms: regulatory T lymphocyte differentiation; regulatory T-cell differentiation; regulatory T-lymphocyte differentiation; suppressor T cell differentiation; suppressor T lymphocyte differentiation; suppressor T-cell differentiation
Parent terms: is a T cell differentiation
Child terms with annotated genes: CD4-positive, CD25-positive, alpha-beta regulatory T cell differentiation (5)
